Organism: Candidozyma auris
Source: Gene Ontology annotations
Aspect: biological process
Evidence codes: IEA electronic annotation

Genes annotated directly: acts upstream of or within, IEA (10):
- B9J08_000291
- B9J08_000815
- B9J08_001300
- B9J08_003281
- B9J08_003611
- B9J08_003700
- B9J08_003922
- B9J08_005331
- B9J08_005458
- RAS1 (Ras family GTPase RAS1)

Further genes annotated to more specific terms (3):
B9J08_000269 B9J08_000417 B9J08_004456

GO term: positive regulation of conjugation with cellular fusion
Any process that increases the rate or frequency of conjugation with cellular fusion.
Identifier: GO:0031139
Synonyms: up regulation of conjugation with cellular fusion; up-regulation of conjugation with cellular fusion; upregulation of conjugation with cellular fusion
Parent terms: is a regulation of conjugation with cellular fusion; is a positive regulation of reproductive process
Regulates: positively regulates conjugation with cellular fusion
Child terms with annotated genes: positive regulation of mating projection assembly (4)
